# NEK2 (NIMA related kinase 2)

Organism: Homo sapiens
Source: KEA3, The Kinase Library library
Content: substrates predicted from peptide-array kinase motifs

Predicted substrates (870):
DOCK6, OSBPL9, DLGAP4, NOP2, TICRR, VCP, ORAI1, ARHGEF7, POR, DSN1, OGG1, SUGT1, NDRG3, EIF2AK2, EGFR, ASIC1, BUD23, TANC1, PGAM1, NOX5, PPM1H, HECW1, ALPK3, GARS1, CLCN7,
H2BC3, MYOD1, TUBB, PARVA, STK38L, VAMP3, CEP55, FAM161A, STON2, TJP1, ATAD2B, NFATC1, EPB41, PES1, TFEB, NAB2, SYNM, ISCA2, SAC3D1, PHLPP1, AKT2, CELSR1, GNA15, ABCB1, LMOD1,
DIAPH3, MSH6, PRKD2, RASGRP1, KIF20A, HMGB2, SFPQ, CENPC, BORCS6, BANF1, SRSF10, NFIC, RPL15, KCNA5, PPP2R5A, NEDD4, LIMS1, EPHA2, DRD1, PLXNA1, ADRA1A, DNAJB1, MIA3, NEB, EFHD2,
EXOSC9, NRG1, ELFN1, ARAP3, LUZP1, GPX1, CKAP2, FANCA, MYCT1, MARCHF7, ARHGEF2, LMNA, HMGB1, TUBB4B, RSRC2, CLDN18, SPECC1, NCF1, TMEM238, FAT1, BORCS7, VTN, IQSEC2, TRIM28, PARVB,
TP53RK, NPM1, EXOC3L4, DGKG, DIDO1, CCT3, MKI67, TYRO3, BNIP3, ACTN1, PHF1, SYNPO, ABCC5, PHLDB2, EIF4H, ESR2, PLEKHO1, ARVCF, PIMREG, SOWAHD, TAF2, CENPA, ARHGAP35, PRRC2A, LRRK2,
CEP95, PTPN14, TAOK2, LRCH2, WDHD1, NTHL1, PTPN13, LARS1, GTF3C1, RFX7, CCDC85C, NES, MAFG, CAVIN3, KIAA1143, MTCL1, FCGR2A, SCAPER, CRYBG3, KHDRBS1, CDK17, NUMA1, PLEK, PTGDR2, PACSIN2,
TOPORS, H1-10, TRPV6, H2AC20, GIPC1, UFL1, KLF5, OAS2, CA9, CDR2L, EPS8L2, BLTP2, CUX1, PPFIA1, PHACTR2, CACNG2, PRC1, PAK6, FOXO3, TRA2B, PHKG2, ROBO1, TPX2, ARHGAP21, H2AC18,
NOC2L, TTF1, MICAL3, AGO2, MYH13, FARP2, CBS, NHERF1, AMPD2, RASAL3, ADRA1D, KCNQ4, MAPK15, SLAIN2, PEG3, NELFE, LRRFIP2, MOCOS, DMWD, MATR3, TESPA1, SP100, PIP4K2A, CAMLG, NF2,
KIAA0930, IRX4, ACO1, PRPF8, MCM2, ARHGAP45, ZDHHC5, UGT1A3, EPB41L2, ATP2B2, RAB2B, PLEKHN1, GPATCH8, CCDC8, PARP8, RBL2, FAM110C, TRIM29, LPAR2, TTBK1, RALGAPB, EEF1A1, FPR2, TANC2, RTF1,
MARK3, SSX2IP, AFAP1L1, KRT6C, LAD1, SOCS6, SYN2, CASKIN2, DDX5, CASP9, ARHGAP9, LIX1L, TRIP12, PKP3, LLGL2, DGKZ, ARHGEF11, RPL4, RPL18, IQSEC1, CDKN1A, CLIP4, WASF1, WASHC2C, SPNS1,
MTUS1, THRAP3, GSDME, MIDEAS, IFI16, CSNK2B, DENND2B, TWIST1, SIPA1L3, SHROOM3, PGK2, PRR14, FCHO1, MLPH, GIPC3, KIT, SH3BP4, TRRAP, PLEKHM2, PLEKHG1, CENPT, SNTA1, EEF2K, COL17A1, MC1R,
FAM53B, HOXA9, RACGAP1, NUMB, PLEKHA3, GNS, PTPN6, MYO18A, FRK, TUBB2B, WDR11, TRMT11, CERT1, JPH1, ESR1, NR1H4, PHIP, USP8, PLEKHA2, ADCY5, SHB, ILK, XRCC1, MAST4, SACK1H,
PEAR1, OGFR, SYNRG, GNAZ, OBI1, PDE4DIP, SLC12A8, SLC49A4, MYH2, PARK7, TCF3, HAUS6, MKNK2, NFE2L2, SLAIN1, H2AC21, ADGRA2, ULK1, SOX7, CYFIP1, RCSD1, NPHP4, DENND4A, LHX3, SH2D3A,
IGF2BP2, ARF3, HYCC2, CDK12, NFATC4, PKP1, SNX11, AFDN, TBCB, ATP2B4, CD5, PNP, DLG1, EXOSC1, CFTR, IRF5, DAB2IP, S1PR1, ARHGAP26, RPL23, GTSE1, EPB41L4B, BANK1, FLNC, C2CD2L,
SAMD14, SENP1, VPS13C, CDC25B, PPP1R13L, LMO7, CDC42BPB, KIAA1671, JUNB, CYP2E1, PLXNB1, ZNF638, CEACAM1, VDAC1, PLEK2, PLG, AMER1, USP31, SNRK, KCNN4, CAMSAP2, ARMC1, SPCS2, USP54, TMC6,
JPT1, SNX17, SHROOM1, PRRC2B, RBIS, LEMD2, CIAPIN1, LIMA1, ANAPC1, TBC1D5, TMA16, MB, LRRFIP1, TBC1D8B, GMIP, NSD2, LPAR1, PDCD10, BCLAF1, BDP1, DYRK2, LY75, GRIN1, JAK1, ZNF407,
STARD3NL, RORA, PPP1R3A, TAOK1, PKP2, EXPH5, IGFBP3, SUN1, BCL11B, CLMP, ITSN2, PEBP1, STXBP1, LMNB2, IRF4, KCNJ1, GIT1, PTK2B, GIT2, DENND4B, ULK3, SLC12A7, STARD8, NUP98, UFD1,
SIPA1L1, SCN1A, ATP5IF1, PFKFB2, HSPA8, ALDOA, FHIP1B, NOS3, TRAF7, PRKCD, NFKB2, TMC7, BYSL, CLIP1, CDC42EP4, MTMR12, PARD3, MCTP1, VDAC3, PNPO, ZNF148, KCNQ2, SH2D4B, KCNQ5, TRAPPC14,
PPHLN1, CYTH3, SYN3, SYN1, HSPA9, MACF1, BNC1, REEP2, FOXJ2, WIPF1, CROCC, DOCK7, TC2N, DRD2, TUBB2A, MAGED2, AKTIP, HNRNPA1, SHC1, LETM1, BAIAP2L1, SH2B1, PDZK1IP1, RASSF1, MYO3A,
HDAC7, RPS11, GSDMC, CIITA, CHEK2, MYBPC2, WASHC2A, PREX1, NR2F6, RRP15, CDKN2A, CEP135, SNX18, WDR13, RSL1D1, RAPH1, PIK3C2A, GSTP1, EPS15, ATP2B1, ROCK2, RHPN2, ALDH18A1, PPP1R2, FRYL,
SLC44A2, L1CAM, AKAP5, PARD6G, CORO1B, RAD54L, ATP8B2, PALD1, FOXO1, PRKD3, TP53, KCNH2, CLK3, CHCHD3, KRT6A, SLC18A2, PPFIBP1, MTF2, RNF2, FMNL3, CDK7, INCENP, DLG4, DERL1, TNFRSF4,
RASGRP2, MRE11, STK39, INF2, ERRFI1, ARHGEF3, RHBDF2, FOXJ3, NUSAP1, KIF2C, NHERF2, SRRM2, SCAF4, AKAP6, MTSS1, UBE2O, PIM1, CDCA3, RAP1GAP, SEC16A, LIMK2, PUM1, MEX3D, NR1I3, KCNAB2,
PDLIM2, KLF10, DOCK8, HDAC4, IL2RA, WDR47, TOP1, IKBKG, DUOX1, KIN, RICTOR, RPS6KB2, RSBN1L, H2AC6, SPRY2, CAMK2D, ATP8B1, ITPR3, RAD18, SRF, ZKSCAN1, NAT10, NF1, CDCA8, LRFN1,
GJA1, SCRIB, SH2D4A, USP9X, PDCD6, EEF1A2, TTYH3, PAM, ARHGAP23, ANKRD33B, MYBPH, MYPN, EFCAB14, NHSL3, GIGYF1, PLEKHA6, PKP4, LRBA, NSD1, DDX3X, KCNK12, MYO10, LLGL1, PHGDH, PGAM2,
ATM, UBXN1, SLX4, IGF2BP3, EIF4B, STRA6, IMMT, COBLL1, FHOD1, FBXW7, MSX2, RACK1, ABL2, DENND1A, BAG4, PPP1R3E, LBR, HERC1, RNF123, EPS8L1, DISP1, SGCB, TARDBP, DENND1B, HAUS8,
ATIC, OBSCN, GRIK2, PFKP, MARCKS, LZTS2, GLUL, VDR, ASPSCR1, GTF2IRD1, EPS15L1, KIAA1549L, FASN, BAZ1B, NOTCH4, VCL, PDLIM4, ASMTL, IL16, ITGB4, PABIR1, BORA, TSLIG3A, ADAR, TBXA2R,
RPP38, ARHGAP10, SLIRP, DOK3, DAPK1, PGAP6, LAT, RBM15, GPR39, FMNL2, SLFN11, RPS3, EPB41L1, SF3B1, KNL1, ANXA5, SELL, ANKS1A, MSL3, VDAC2, KIF13B, LMNB1, PRPF31, CHL1, ARPC4,
SEMA6A, PFN1, SLC12A5, TOPBP1, ERBB2, KDM1A, PALS1, LRFN4, H2AC19, TXN, KIF13A, FRMD4B, GCSAML, TALDO1, SLC45A4, GPKOW, NOLC1, PRKCH, FOXK2, SRSF2, MYH1, TNIK, GP1BA, HRH1, FARP1,
AKAP13, MCM3AP, SAMD4B, P2RY2, IRS1, SNTB2, ARPC4-TTLL3, PTPRA, CNTROB, DNPH1, TRPM8, GSK3A, ILF3, CHD1, MIER1, SRL, PA2G4, H1-0, NUMBL, MIEF1, PIAS1, PDLIM3, ARF4, NOB1, TSTD1,
NOP16, FHDC1, GPR37, ZBTB21, KCNJ8, ANXA2, HNRNPA3, BLTP1, VPS13D, PARP4, DGKD, FOXK1, ABCC4, LRP11, CASR, TMEM169, DOT1L, TMOD1, PRR5, AEBP2, PLEC, TBC1D1, AGMO, SRSF7, ARF1,
SRSF11, SNW1, EPB41L3, WNK1, DDX17, CDC42BPA, PGK1, SH3RF2, RPL28, POLDIP3, MINDY2, AHNAK2, DMXL1, ARFGAP2, CPSF7, STK26, FKBP15, ADRB2, MASTL, H2AX, PLEKHA5, TTK, C5AR1, RASAL2, GOLGA4,
KIF2A, CDC37, DDX54, MAST2, MTMR10, ITPRID2, PPP1R2B, FSCN1, EEF1G, CD6, RALA, FNBP1, PLD1, UTP15, BET1L, PTPN3, CARHSP1, NPR1, MAP7D3, PDXDC1, FCER2, ARHGAP39, NKTR, PAK4, PCDHB5,
NFIX, SLC3A2, MLF2, PRICKLE3, UGP2, EP400, KNG1, RING1, NADK, CSE1L, TNRC6B, PRM2, WNK2, DOCK10, BOP1, RNF222, RBBP6, WDR37, CLDN10, PSD3, NKX3-1, SMTNL2, NCAPH2, HASPIN, CCNYL1,
DVL3, TCEAL1, CCDC92, KLF4, SPEN, RB1CC1, NR0B2, MEPCE, PTPRB, HYCC1, NEU3, PGAM5, TACC3, SEPTIN9, GANAB, TIRAP, RASGRP3, BLVRA, ADCY2, KRI1, STYX, PLCH1, SCYL1, SORBS3, PDE3A,
NEO1, LNPEP, HDGFL2, LSM6, MYO1E, CDC14A, FOXP3, PRKD1, ANK3, PRRT3, PRKDC, SEPHS1, DENND3, CCDC88A, TTN, ANLN, FAM110B, CDCA2, DES, FXYD1
